Disease: Winchester syndrome
Species: Drosophila melanogaster
Database: Alliance of Genome Resources disease annotations
Description: A syndrome that is characterized by a loss of bone tissue particularly in the hands and feet.
Identifier: DOID:0080696
Synonyms: MMP14-RELATED CONDITION; Winchester disease; Winchester-Grossman disease; Winchester-Grossman syndrome; WNCHRS
Parent terms: is a osteoporosis; is a syndrome; is a Osteolysis; is a Growth Disorders; is a Contracture; is a Multiple Abnormalities; is a Corneal Opacity
Evidence codes: IEA electronic annotation

Associated genes (1):
- Mmp2 (Matrix metalloproteinase 2): implicated via orthology, IEA based on MMP14 (Hsa)
